Organism: Saccharomyces cerevisiae S288C
Source: Saccharomyces Genome Database phenotype annotations

Genes whose perturbation gives this phenotype (14):
- FMP42 (Fmp42p): reduction of function, systematic mutation set PMID:34663920
- SKY1 (serine/threonine protein kinase SKY1): reduction of function, systematic mutation set PMID:34663920
- SIC1 (cyclin-dependent protein serine/threonine kinase inhibiting protein SIC1): reduction of function, systematic mutation set PMID:34663920
- VPS74 (Vps74p): reduction of function, systematic mutation set PMID:34663920
- SSK2 (mitogen-activated protein kinase kinase kinase SSK2): reduction of function, systematic mutation set PMID:34663920
- CHD1 (chromatin-remodeling ATPase CHD1): reduction of function, systematic mutation set PMID:34663920
- RPS14A (40S ribosomal protein uS11 RPS14A): reduction of function, systematic mutation set PMID:34663920
- MRK1 (putative serine/threonine protein kinase MRK1): reduction of function, systematic mutation set PMID:34663920
- MYO5 (myosin 5): reduction of function, systematic mutation set PMID:34663920
- ELO3 (fatty acid elongase ELO3): reduction of function, systematic mutation set PMID:34663920
- SQS1 (Sqs1p): reduction of function, systematic mutation set PMID:34663920
- DIS3 (exosome catalytic subunit DIS3): conditional, classical genetics PMID:30724665; reduction of function, classical genetics PMID:30724665
- EXO84 (exocyst subunit EXO84): overexpression, classical genetics PMID:20226027
- BER1 (Ber1p): null, classical genetics PMID:18064466

Phenotype: resistance to chemicals: increased (nocodazole)
Parent terms: is a resistance to chemicals: increased
